Curated Gene Ontology annotations of one organism
Evidence codes: ISS sequence or structural similarity

mitochondrial inner membrane (cellular component, GO:0005743)
- MT-CYB (Cytochrome b): located in, ISS

Organism: Icteria virens
